Curated Gene Ontology annotations of one organism
Evidence codes: EXP inferred from experiment; IDA direct assay; IEP expression pattern; IMP mutant phenotype; IPI physical interaction; ISS sequence or structural similarity

2-isopropylmalate synthase activity (molecular function, GO:0003852)
- leuA (2-isopropylmalate synthase): enables, EXP PMID:20117081

23S rRNA pseudouridine(1911/1915/1917) synthase activity (molecular function, GO:0160140)
- rluD (Ribosomal large subunit pseudouridine synthase D): enables, ISS

AMPylase activity (molecular function, GO:0070733)
- NMB0255 (Protein adenylyltransferase NmFic): enables, IDA PMID:22266942; enables, IDA PMID:23738009

ATP binding (molecular function, GO:0005524)
- NMB0255: enables, IDA PMID:23738009

D-glycero-beta-D-manno-heptose 1,7-bisphosphate 7-phosphatase activity (molecular function, GO:0034200)
- gmhB (D-glycero-beta-D-manno-heptose-1,7-bisphosphate 7-phosphatase): enables, ISS

DNA-binding transcription activator activity (molecular function, GO:0001216)
- fur (Ferric uptake regulation protein): enables, IPI with RefSeq:NC_003112.2 PMID:15130126

DNA-binding transcription repressor activity (molecular function, GO:0001217)
- NMB0173 (HTH lysR-type domain-containing protein): enables, IPI with RefSeq:NC_003112.2 PMID:18990187
- fur: enables, IPI with RefSeq:NC_003112.2 PMID:14526014; enables, IPI with RefSeq:NC_003112.2 PMID:15130126

L-aspartate oxidase activity (molecular function, GO:0008734)
- nadB (L-aspartate oxidase): enables, ISS

N-acetyllactosaminide alpha-2,3-sialyltransferase activity (molecular function, GO:0008118)
- lst (N-acetyllactosaminide alpha-2,3-sialyltransferase): enables, EXP PMID:8910446

arsenate reductase (glutaredoxin) activity (molecular function, GO:0008794)
- arsC (Arsenate reductase): enables, ISS

carboxylic ester hydrolase activity (molecular function, GO:0052689)
- bioH (Pimeloyl-[acyl-carrier protein] methyl ester esterase): enables, ISS

catalytic activity (molecular function, GO:0003824)
- NMB1949 (Soluble lytic murein transglycosylase): enables, EXP PMID:32022687

chondroitin sulfate binding (molecular function, GO:0035374)
- nhba (Neisserial heparin binding antigen): enables, IDA PMID:29695781

cobalt ion binding (molecular function, GO:0050897)
- dapE (Succinyl-diaminopimelate desuccinylase): enables, IDA PMID:26186504

dTDP-glucose 4,6-dehydratase activity (molecular function, GO:0008460)
- rfbB1 (dTDP-glucose 4,6-dehydratase): enables, ISS

enoyl-[acyl-carrier-protein] reductase (NADH) activity (molecular function, GO:0004318)
- fabI (Enoyl-[acyl-carrier-protein] reductase [NADH] FabI): enables, ISS

ferroxidase activity (molecular function, GO:0004322)
- bfrA (Bacterial ferritin): enables, ISS

fructose-bisphosphate aldolase activity (molecular function, GO:0004332)
- cbbA (Fructose-1,6-bisphosphate aldolase): enables, IDA PMID:20199602

glucose-1-phosphate thymidylyltransferase activity (molecular function, GO:0008879)
- rmlA1 (Glucose-1-phosphate thymidylyltransferase): enables, ISS

heparin binding (molecular function, GO:0008201)
- nhba: enables, IDA PMID:29695781; enables, IDA PMID:20133713

identical protein binding (molecular function, GO:0042802)
- dapE: enables, IDA PMID:16021622; enables, IDA PMID:26186504; enables, IDA PMID:33721990
- fabI: enables, ISS

inositol monophosphate phosphatase activity (molecular function, GO:0052834)
- suhB (Putative Nus factor SuhB): enables, ISS

magnesium ion binding (molecular function, GO:0000287)
- gmhB: enables, ISS

metal ion binding (molecular function, GO:0046872)
- NMB1343 (Uncharacterized protein): enables, EXP (has input ChEBI:29034) PMID:21367854; enables, EXP (has input ChEBI:29105) PMID:21367854
- NMB0964 (Probable TonB-dependent receptor NMB0964): enables, EXP (has input ChEBI:48775) PMID:26282243

metallocarboxypeptidase activity (molecular function, GO:0004181)
- NMB0315 (DD-carboxypeptidase/endopeptidase Mpg): enables, ISS

metalloendopeptidase activity (molecular function, GO:0004222)
- NMB0315: enables, ISS

methylenetetrahydrofolate reductase (NADH) activity (molecular function, GO:0106312)
- metF (5,10-methylenetetrahydrofolate reductase): enables, ISS

peptidoglycan glycosyltransferase activity (molecular function, GO:0008955)
- mrcA (Penicillin-binding protein 1A): enables, ISS

protease binding (molecular function, GO:0002020)
- eno (Enolase): enables, IPI with UniProtKB:P00747 PMID:17307854
- NMB0946 (Thioredoxin domain-containing protein): enables, IPI with UniProtKB:P00747 PMID:17307854
- dnaK (Chaperone protein DnaK): enables, IPI with UniProtKB:P00747 PMID:17307854

protein binding (molecular function, GO:0005515)
- fhbP (Factor H binding protein): enables, IPI with UniProtKB:P08603 PMID:19225461
- tbp1 (Transferrin-binding protein A): enables, IPI with UniProtKB:P02787 PMID:22327295
- tbpB (Transferrin-binding protein B): enables, IPI with UniProtKB:P02787 PMID:22327295

protein homodimerization activity (molecular function, GO:0042803)
- dapE: enables, IDA PMID:16021622; enables, IDA PMID:26186504; enables, IDA PMID:33721990
- NMB0255: enables, IDA PMID:23738009

serine-type D-Ala-D-Ala carboxypeptidase activity (molecular function, GO:0009002)
- mrcA: enables, ISS

succinyl-diaminopimelate desuccinylase activity (molecular function, GO:0009014)
- dapE: enables, IDA PMID:26186504

transcription cis-regulatory region binding (molecular function, GO:0000976)
- NMB0173: enables, IPI with RefSeq:NC_003112.2 PMID:18990187
- fur: enables, IPI with RefSeq:NC_003112.2 PMID:14526014; enables, IPI with RefSeq:NC_003112.2 PMID:15130126

zinc ion binding (molecular function, GO:0008270)
- dapE: enables, IDA PMID:26186504; enables, IDA PMID:33721990
- NMB0315: enables, ISS
- gmhB: enables, ISS

cell outer membrane (cellular component, GO:0009279)
- nhhA (Autotransporter adhesin NhhA): located in, EXP PMID:16803596
- NMB0315: located in, IDA PMID:33548582
- rmpM (Outer membrane protein class 4): located in, ISS
- NMB0313 (Surface lipoprotein assembly modifier 1): located in, EXP PMID:27572441
- lst: located in, EXP PMID:12065517
- nhba: located in, IDA PMID:20133713
- nalP (Neisserial autotransporter lipoprotein NalP): located in, EXP PMID:12117956

cell surface (cellular component, GO:0009986)
- cbbA: located in, IDA PMID:20199602
- nhhA: located in, EXP PMID:16803596
- tbpB: located in, EXP PMID:27572441
- nadA (Neisseria adhesin A): located in, EXP PMID:19400792
- nalP: located in, EXP PMID:12117956

cytoplasm (cellular component, GO:0005737)
- cbbA: located in, IDA PMID:20199602
- rluD: located in, ISS
- suhB: located in, ISS
- nadB: located in, ISS

external side of cell outer membrane (cellular component, GO:0031240)
- eno: located in, IDA PMID:17307854
- NMB0946: located in, IDA PMID:17307854
- dnaK: located in, IDA PMID:17307854

extracellular region (cellular component, GO:0005576)
- fhbP: located in, EXP PMID:12642606
- nalP: located in, EXP PMID:12117956; located in, EXP PMID:24367091

host cell mitochondrion (cellular component, GO:0033650)
- nhba: located in, EXP PMID:24397470

outer membrane (cellular component, GO:0019867)
- cbbA: located in, IDA PMID:20199602

protein-DNA complex (cellular component, GO:0032993)
- NMB0173: part of, IPI with RefSeq:NC_003112.2 PMID:18990187
- fur: part of, IPI with RefSeq:NC_003112.2 PMID:14526014; part of, IPI with RefSeq:NC_003112.2 PMID:15130126

L-lysine biosynthetic process (biological process, GO:0009085)
- dapE: involved in, IDA PMID:26186504

adhesion of symbiont to host epithelial cell (biological process, GO:0044651)
- cbbA: acts upstream of or within positive effect, IMP in interaction with taxon 9606 PMID:20199602

biotin biosynthetic process (biological process, GO:0009102)
- bioH: involved in, IDA PMID:11904168

cellular response to iron ion (biological process, GO:0071281)
- tbpB: involved in, EXP PMID:15130126
- norB (Nitric oxide reductase subunit B cytochrome c-like domain-containing protein): involved in, EXP PMID:15130126
- nuoA (NADH-quinone oxidoreductase subunit A): involved in, EXP PMID:15130126
- fur: involved in, IEP PMID:14526014; involved in, EXP PMID:14526014
- aniA (Copper-containing nitrite reductase): involved in, EXP PMID:15130126

fatty acid elongation (biological process, GO:0030497)
- fabI: involved in, ISS

lipopolysaccharide biosynthetic process (biological process, GO:0009103)
- rfbB1: involved in, ISS
- gmhB: involved in, IMP PMID:11496013

negative regulation of DNA-templated transcription (biological process, GO:0045892)
- NMB0173: involved in, IEP PMID:18990187
- NMB1266 (Zinc uptake regulation protein): involved in, EXP PMID:23043002
- fur: involved in, IEP PMID:14526014; involved in, EXP PMID:14526014; involved in, EXP PMID:15130126

peptidoglycan catabolic process (biological process, GO:0009253)
- NMB0315: involved in, ISS

peptidoglycan-based cell wall organization (biological process, GO:0031504)
- NMB0315: involved in, ISS

polysaccharide biosynthetic process (biological process, GO:0000271)
- rfbB1: involved in, ISS

positive regulation of DNA-templated transcription (biological process, GO:0045893)
- NMB1266: involved in, EXP PMID:23043002
- fur: involved in, EXP PMID:15130126

protein adenylylation (biological process, GO:0018117)
- NMB0255: involved in, IDA PMID:22266942

regulation of DNA-templated transcription (biological process, GO:0006355)
- fur: involved in, IEP PMID:14526014; involved in, EXP PMID:14526014

symbiont-mediated perturbation of host phagocytosis (biological process, GO:0052067)
- nhhA: involved in, EXP PMID:18794285

Organism: Neisseria meningitidis MC58
